Relations of Homo sapiens GPER1 in curated interaction databases, through Pathway Commons

GPER1 interacts with ESR1 (BioGRID) [PMID 33069770].